Organism: Homo sapiens
Source: Enrichr library Allen Brain Atlas 10x scRNA 2021
Set type: marker genes of a cell type
Resource: https://portal.brain-map.org/

Up-regulated or higher (49):
ACADL, AK3, AMOTL1, ARID1A, BLTP3A, CHRD, DECR1, DENND2B, DEPTOR, EEF2K, EMC2, EOGT, EYS, GNG12-AS1, GPR176, IL6ST, ITPRID2, KCNA6, KLF3, KLF3-AS1, LAPTM4B, LOC101928307, LOC101929710, LOC105369695, LOC105375485,
LRRC4, MANBA, MFHAS1, MRE11, MTMR6, NBN, NEK7, OCIAD2, PER3, PIP4P2, PLCH2, PLPP5, PPP2R3A, RCAN1, RGS5, SLITRK2, SRGAP2B, SRGAP2C, TIAL1, TM2D3, TRIM8, UHRF2, ZBTB1, ZNF718

Down-regulated or lower (18):
- CACNA1B (calcium voltage-gated channel subunit alpha1 B)
- CACNA2D3 (calcium voltage-gated channel auxiliary subunit alpha2delta 3)
- CACNB2 (calcium voltage-gated channel auxiliary subunit beta 2)
- CHL1 (cell adhesion molecule L1 like)
- DGCR5 (DiGeorge syndrome critical region gene 5)
- EPHA5 (EPH receptor A5)
- FBXL2 (F-box and leucine rich repeat protein 2)
- FLRT2 (fibronectin leucine rich transmembrane protein 2)
- FRAS1 (Fraser extracellular matrix complex subunit 1)
- FRY (FRY microtubule binding protein)
- MAGI3 (membrane associated guanylate kinase, WW and PDZ domain containing 3)
- MAP4K4 (mitogen-activated protein kinase kinase kinase kinase 4)
- MBOAT2 (membrane bound glycerophospholipid O-acyltransferase 2)
- NKAIN2 (sodium/potassium transporting ATPase interacting 2)
- NOS1AP (nitric oxide synthase 1 adaptor protein)
- PLA2G12A (phospholipase A2 group XIIA)
- PTPRR (protein tyrosine phosphatase receptor type R)
- SORCS3 (sortilin related VPS10 domain containing receptor 3)

Set: Human Inh L2 PVALB FRZB
